Acinetobacter calcoaceticus: curated Gene Ontology annotations
Source: UniProt-GOA
Evidence codes: EXP inferred from experiment; ISS sequence or structural similarity; ND no data

biological_process (biological process, GO:0008150)
- P83713 (Flavoprotein WrbA 1): involved in, ND

cellular_component (cellular component, GO:0005575)
- P83713: is active in, ND
- P83715 (Catechol 1,2-dioxygenase): is active in, ND

cytoplasm (cellular component, GO:0005737)
- ahpC (Alkyl hydroperoxide reductase C): located in, ISS
- gyrB (DNA gyrase subunit B): located in, ISS

periplasmic space (cellular component, GO:0042597)
- merP (Mercuric transport protein periplasmic component): located in, ISS
- mro (Aldose 1-epimerase): located in, EXP PMID:3012466

NADH-dependent peroxiredoxin activity (molecular function, GO:0102039)
- ahpC: enables, ISS

aldose 1-epimerase activity (molecular function, GO:0004034)
- mro: enables, EXP PMID:3531172

dihydrocoumarin hydrolase activity (molecular function, GO:0047856)
- dch (Bifunctional esterase/perhydrolase DCH): enables, EXP PMID:10601844; enables, EXP PMID:12542698

isocitrate lyase activity (molecular function, GO:0004451)
- aceA (Isocitrate lyase): enables, EXP PMID:1938889

mercury (II) reductase (NADP+) activity (molecular function, GO:0016152)
- merA (Mercuric reductase): enables, ISS

molecular_function (molecular function, GO:0003674)
- P83713: enables, ND

type II site-specific deoxyribonuclease activity (molecular function, GO:0009036)
- accIR (Type II restriction enzyme AccI): enables, EXP PMID:1368703
